Organism: Homo sapiens
Source: Harmonizome dataset CTD Gene-Chemical Interactions
Set type: chemical
Association: gene-chemical associations by manual literature curation
Measurement: association by literature curation

Genes (9):
CYP2E1, BCL2, TH, JUN, NQO1, HMOX1, FOS, BAX, CAT

Gene list: Acrylonitrile
A nitrile that is hydrogen cyanide in which the hydrogen has been replaced by an ethenyl group. (Chemical Entities of Biological Interest Ontology, CHEBI_28217)
Link: http://ctdbase.org/detail.go?type=chem&acc=D000181
